Gene set: negative regulation of cell-cell adhesion
Species: Homo sapiens
Database: Harmonizome dataset GO Biological Process Annotations 2015
Description: Any process that stops, prevents or reduces the rate or extent of cell adhesion to another cell. (Gene Ontology, GO_0022408)
Link: http://amigo.geneontology.org/amigo/term/GO:0022408
Set type: biological process

Genes (113):
FOXJ1, CXCL12, CCL21, LAG3, PDE5A, VSIG4, CEBPB, RGCC, LAX1, JAK2, ADIPOQ, MAP2K5, C1QTNF1, IL10, TNR, NF2, VSIR, DLG1, SOCS6, XCL1, CBLB, SERPINE2, PAWR, TGFB1, PRKCD,
SPINT2, CD276, KLF4, ZC3H8, PRNP, IL20RB, MUC22, TNFSF4, SNAI2, SCGB1A1, CCL25, GTPBP4, PTPN22, ABL2, BMP2, NDFIP1, IL1RN, NFKBID, CASP3, VTCN1, PLG, IDO1, UBASH3B, MYADM, MAD2L2,
PDCD1LG2, ALOX12, SOCS5, ABL1, TIGIT, GLMN, CD300A, LRRC32, B4GALNT2, FOXP3, PELI1, CD74, PODXL, ZNF703, IL4, IL2RA, DUSP3, ADAMTS18, ITCH, RC3H1, PRKG1, EPB41L5, CTLA4, BMP4, IHH,
ASS1, ERBB2, MAP2K1, TNFRSF21, PTPN2, DTX1, IFNL1, IL4R, JAK3, HLA-G, CCM2L, FXYD5, APOA1, CDH1, IRF1, TIPE2, TNFRSF14, EPCAM, IFNA2, WNT1, MAPK7, CYLD, NRARP, BCL6, HLX,
PAG1, BTN2A2, SHH, GLI3, PTK2, BTLA, CD274, LGALS3, PTPN6, CCL28, SFTPD, LILRB1, IFNB1
